Organism: Drosophila melanogaster
Source: Alliance of Genome Resources disease annotations
Evidence codes: IEA electronic annotation

Associated genes (1):
- msl-3 (male-specific lethal 3): implicated via orthology, IEA based on MSL3 (Hsa)

Disease: Basilicata-Akhtar syndrome
A syndromic X-linked intellectual disability characterized by global developmental delay apparent from infancy, feeding difficulties, hypotonia, and poor or absent speech that has material basis in hemizygous or heterozygous mutation in the MSL3 gene on chromosome Xp22.2.
Identifier: DOID:0111838
Synonyms: INTELLECTUAL DEVELOPMENTAL DISORDER, X-LINKED, SYNDROMIC, 36; MRXS36; MRXSBA; MSL3-RELATED CONDITION; syndromic X-linked mental retardation 36; syndromic X-linked mental retardation, Basilicata-Akhtar type
Parent terms: is a syndromic X-linked intellectual disability
